# protein homodimerization activity

Organism: Homo sapiens
Source: miEAA, miRPathDB GO Molecular function mature

microRNAs (11):
hsa-miR-1181, hsa-miR-125a-5p, hsa-miR-184, hsa-miR-199a-5p, hsa-miR-206, hsa-miR-210-3p, hsa-miR-218-5p, hsa-miR-223-3p, hsa-miR-29b-3p, hsa-miR-34a-5p, hsa-miR-451a
